GO Biological Process Annotations
Organism: Homo sapiens
Source: Harmonizome
curated annotations of genes with biological processes

## negative regulation of acute inflammatory response to non-antigenic stimulus
Any process that stops, prevents, or reduces the frequency, rate, or extent of an acute inflammatory response to a non-antigenic stimulus. (Gene Ontology, GO_0002878)
Genes: ADCYAP1

## modification by host of symbiont molecular function
The process in which an organism effects a change in the function of proteins in the symbiont organism. The symbiont is defined as the smaller of the organisms involved in a symbiotic interaction. (Gene Ontology, GO_0052428)
Genes: APCS, PTX3

## regulation of wnt signaling pathway involved in heart development
Any process that modulates the rate, frequency, or extent of the series of molecular signals initiated by binding of Wnt protein to a frizzled family receptor on the surface of the target cell, resulting a change in cell state that contributes to the progression of the heart over time. (Gene Ontology, GO_0003307)
Genes: BMP2, DKK1, LRP6, MESP1, RBPJ, SOX17

## negative regulation of nuclear-transcribed mrna catabolic process, nonsense-mediated decay
Any process that stops, prevents or reduces the frequency, rate or extent of nuclear-transcribed mRNA catabolic process, nonsense-mediated decay. (Gene Ontology, GO_2000623)
Genes: DHX34, NBAS, PABPC1, SECISBP2

## l-ascorbic acid transport
The directed movement of L-ascorbic acid into, out of or within a cell, or between cells, by means of some agent such as a transporter or pore. L-ascorbate, (2R)-2-[(1S)-1,2-dihydroxyethyl]-4-hydroxy-5-oxo-2,5-dihydrofuran-3-olate, is vitamin C and has co-factor and anti-oxidant activities in many species. (Gene Ontology, GO_0015882)
Genes: SLC23A1, SLC23A2

## regulation of bundle of his cell action potential
Any process that modulates the frequency, rate or extent of action potential creation, propagation or termination in a cardiac muscle cell of the bundle of His. This typically occurs via modulation of the activity or expression of voltage-gated ion channels. (Gene Ontology, GO_0098905)
Genes: GJA5

## avoidance of defenses of other organism involved in symbiotic interaction
Any process, either constitutive or induced, by which an organism evades, minimizes, or suppresses the effects of a second organism's defense(s), where the two organisms are in a symbiotic interaction. (Gene Ontology, GO_0051832)
Genes: EIF2AK2, SMAD3, TGFB1

## positive regulation by organism of phagocytosis in other organism involved in symbiotic interaction
Any process in which an organism activates, maintains or increases the frequency, rate or extent of phagocytosis, the engulfing by phagocytes of external particulate material, in the second organism, where the two organisms are in a symbiotic interaction. (Gene Ontology, GO_0052522)
Genes: ITGAV

## positive regulation of eosinophil chemotaxis
Any process that activates or increases the frequency, rate or extent of eosinophil chemotaxis. (Gene Ontology, GO_2000424)
Genes: IL4

## radial glia guided migration of purkinje cell
The migration of postmitotic a Purkinje cell along radial glial cells from the ventricular zone to the Purkinje cell layer. (Gene Ontology, GO_0021942)
Genes: CTNNA2, DAB1, RBFOX2

## regulation of fusion of sperm to egg plasma membrane
Any process that modulates the binding and fusion of a sperm to the oocyte plasma membrane. (Gene Ontology, GO_0043012)
Genes: NOX5

## negative regulation of interleukin-4 production
Any process that stops, prevents, or reduces the frequency, rate, or extent of interleukin-4 production. (Gene Ontology, GO_0032713)
Genes: CD83, FOXP3, LEF1, NDFIP1, SCGB1A1, ZFPM1

## positive regulation of mhc class i biosynthetic process
Any process that activates or increases the frequency, rate or extent of the chemical reactions and pathways resulting in the formation of MHC class I. (Gene Ontology, GO_0045345)
Genes: CIITA, HSPH1, IFNL1, NLRC5, NLRP12

## negative regulation of thymidylate synthase biosynthetic process
Any process that stops, prevents, or reduces the frequency, rate or extent of the chemical reactions and pathways resulting in the formation of the enzyme thymidylate synthase. (Gene Ontology, GO_0050760)
Genes: APBB1

## peptidyl-pyroglutamic acid biosynthetic process, using glutaminyl-peptide cyclotransferase
The chemical reactions and pathways resulting in the formation of peptidyl-pyroglutamic acid, catalyzed by glutaminyl-peptide cyclotransferase. (Gene Ontology, GO_0017186)
Genes: QPCT, QPCTL

## negative regulation of blood vessel endothelial cell proliferation involved in sprouting angiogenesis
Any process that stops, prevents or reduces the frequency, rate or extent of blood vessel endothelial cell proliferation involved in sprouting angiogenesis. (Gene Ontology, GO_1903588)
Genes: DLL4, PDCD10

## microtubule-dependent intracellular transport of viral material towards nucleus
The directed movement of a virus, or part of a virus, towards the host cell nucleus using host microtubules. (Gene Ontology, GO_0075521)
Genes: DYNLT1

## regulation of gtp cyclohydrolase i activity
Any process that modulates the activity of the enzyme GTP cyclohydrolase I. (Gene Ontology, GO_0043095)
Genes: GCHFR

## hormonal regulation of the force of heart contraction
The process in which the hormones modulates the force of heart muscle contraction. A hormone is one of a group of substances formed in very small amounts in one specialized organ or group of cells and carried (sometimes in the bloodstream) to another organ or group of cells, in the same organism, upon which they have a specific regulatory action. (Gene Ontology, GO_0003058)
Genes: EDN2

## negative regulation of humoral immune response mediated by circulating immunoglobulin
Any process that stops, prevents, or reduces the frequency, rate, or extent of a humoral immune response mediated by circulating immunoglobulin. (Gene Ontology, GO_0002924)
Genes: C4BPA, C4BPB, CR1, FOXJ1, PTPN6

## negative regulation of wnt signaling pathway involved in digestive tract morphogenesis
Any process that stops, prevents, or reduces the frequency, rate or extent of Wnt signaling pathway involved in digestive tract morphogenesis. (Gene Ontology, GO_2000057)
Genes: SFRP5

## regulation of mitochondrial rna catabolic process
Any process that modulates the frequency, rate or extent of the chemical reactions and pathways involving catabolism in the mitochondrion of RNA transcribed from the mitochondrial genome. (Gene Ontology, GO_0000960)
Genes: LRPPRC, PNPT1, SLIRP, SUPV3L1

## positive regulation of dense core granule biogenesis
Any process that activates or increases the frequency, rate or extent of dense core granule biogenesis. (Gene Ontology, GO_2000707)
Genes: CHGA, PRKCA

## positive regulation of smooth muscle cell chemotaxis
Any process that activates or increases the frequency, rate, or extent of smooth muscle cell chemotaxis. (Gene Ontology, GO_0071673)
Genes: AIF1, LPAR1

## purkinje myocyte to ventricular cardiac muscle cell signaling
Any process that mediates the transfer of information from a Purkinje myocyte to a ventricular cardiac muscle cell. (Gene Ontology, GO_0086029)
Genes: CASQ2, RYR2

## negative regulation of extracellular matrix organization
Any process that stops, prevents or reduces the frequency, rate or extent of extracellular matrix organization. (Gene Ontology, GO_1903054)
Genes: CST3, DPP4, FAP, TGFB1

## regulation of fever generation by regulation of prostaglandin secretion
Any process that modulates the rate or extent of fever generation via regulation of the frequency, rate or extent of the regulated release of a prostaglandin from a cell. (Gene Ontology, GO_0071810)
Genes: TNFRSF11A, TNFSF11

## regulation of membrane repolarization during action potential
Any process that modulates the rate, frequency or extent of membrane repolarization during an action potential. Membrane repolarization is the process in which membrane potential changes in the repolarizing direction, towards the resting potential. (Gene Ontology, GO_0098903)
Genes: CAV1, NOS1AP, RNF207

## histidine catabolic process to glutamate and formate
The chemical reactions and pathways resulting in the breakdown of histidine into other compounds, including glutamate and formate. (Gene Ontology, GO_0019557)
Genes: AMDHD1, FTCD, HAL, UROC1

## regulation of cell motility involved in somitogenic axis elongation
Any process that modulates the frequency, rate, or extent of the controlled self-propelled movement of a cell that contributes to somitogenic axis elongation. (Gene Ontology, GO_0090249)
Genes: NKD1

